GO term: regulation of potassium ion transport
Species: Xenopus tropicalis
Database: Gene Ontology annotations
Description: Any process that modulates the frequency, rate or extent of the directed movement of potassium ions (K+) into, out of or within a cell, or between cells, by means of some agent such as a transporter or pore.
Identifier: GO:0043266
Synonyms: regulation of K+ transport; regulation of potassium transport
Parent terms: is a regulation of metal ion transport
Regulates: regulates potassium ion transport
Child terms with annotated genes: negative regulation of potassium ion transport (1); positive regulation of potassium ion transport (4); regulation of potassium ion transmembrane transport (17)
Aspect: biological process
Evidence codes: IBA biological aspect of ancestor; IEA electronic annotation

Genes annotated directly (3):
- drd2 (dopamine receptor D2): involved in, IBA
- drd4 (dopamine receptor D4): involved in, IBA
- kcng3 (potassium channel, voltage gated modifier subfamily G, member 3): acts upstream of or within, IEA

Further genes annotated to more specific terms (17):
- dpp10 (dipeptidyl-peptidase 10 (inactive))
- dpp6 (dipeptidyl-peptidase 6)
- kcnab1 (potassium channel, voltage gated subfamily A regulatory beta subunit 1)
- kcnab2 (potassium channel, voltage gated subfamily A regulatory beta subunit 2)
- kcnab3 (potassium channel, voltage gated subfamily A regulatory beta subunit 3)
- kcnip1 (Kv channel interacting protein 1)
- kcnip2 (Kv channel interacting protein 2)
- kcnip3 (potassium voltage-gated channel interacting protein 3)
- kcnip4 (Kv channel interacting protein 4)
- kcnrg (potassium channel regulator)
- kcns1 (potassium voltage-gated channel, modifier subfamily S, member 1)
- kcns2 (potassium voltage-gated channel modifier subfamily S member 2)
- LOC100493708 (inactive dipeptidyl peptidase 10-like)
- wnk1 (WNK lysine deficient protein kinase 1)
- wnk2 (WNK lysine deficient protein kinase 2)
- wnk3 (WNK lysine deficient protein kinase 3)
- wnk4 (WNK lysine deficient protein kinase 4)
